Compound: PD129498
Species: Homo sapiens
Database: Probes & Drugs

Targets (7):
- HTR3A (5-hydroxytryptamine receptor 3A): biochemical pActivity 7.92
- HTR3B (5-hydroxytryptamine receptor 3B): biochemical pActivity 7.92
- HTR3C (5-hydroxytryptamine receptor 3C): biochemical pActivity 7.92
- HTR3D (5-hydroxytryptamine receptor 3D): biochemical pActivity 7.92
- HTR3E (5-hydroxytryptamine receptor 3E): biochemical pActivity 7.92
- ITGAV (integrin subunit alpha V): cellular pActivity 4.42
- ITGB3 (integrin subunit beta 3): cellular pActivity 4.42
